L-ornithine biosynthetic process
Schizosaccharomyces pombe, Gene Ontology annotations

The chemical reactions and pathways resulting in the formation of ornithine, an amino acid only rarely found in proteins, but which is important in living organisms as an intermediate in the reactions of the urea cycle and in arginine biosynthesis.

Identifier: GO:0006592
Synonyms: ornithine anabolism; ornithine biosynthesis; ornithine formation; ornithine synthesis
Parent terms: is a ornithine metabolic process; is a amino acid biosynthetic process; is a non-proteinogenic amino acid biosynthetic process
Aspect: biological process
Evidence codes: IBA biological aspect of ancestor

Genes annotated directly (2):
- aga1 (glutamate N-acetyltransferase): involved in, IBA
- arg6 (acetylglutamate synthase Arg6): involved in, IBA
